Organism: Homo sapiens
Source: singleCellBase
Tissue: Blood

Markers, PMID 31792411 (1):
- XK (X-linked Kx blood group antigen, Kell and VPS13A binding protein)

Markers, PMID 33178051 (1):
- NOTCH1 (notch receptor 1)

Markers, PMID 33178051 (3):
- NRP2 (neuropilin 2)
- FTH1 (ferritin heavy chain 1)
- EPHB4 (EPH receptor B4)

Markers, PMID 33303615 (2):
ENTPD1, PD-1

Cell type: NA, Blood
Subtypes: Arterial-Like hiPS-Ecs; Venous-Like hiPS-Ecs; Antitumor neoantigen-specific tils
Papers: Single-cell multiomic analysis identifies regulatory programs in mixed-phenotype acute leukemia | Flow-Induced Transcriptomic Remodeling of Endothelial cellss Derived From Human Induced Pluripotent Stem Cells | Stem-like CD8 T cells mediate response of adoptive cell immunotherapy against Human cancer
